Relations of Homo sapiens COQ2 in curated interaction databases, through Pathway Commons

COQ2 interacts with AFG3L2 (BioGRID) [PMID 27499296]; ALYREF (IntAct/BioGRID) [PMID 29128334]; ARF1 (IntAct/BioGRID) [PMID 29128334]; ATAD3A (IntAct/BioGRID) [PMID 29128334]; ATP5F1C (IntAct/BioGRID) [PMID 27499296, 29128334]; ATP5F1E (BioGRID) [PMID 27499296]; AURKAIP1 (BioGRID) [PMID 27499296]; BCLAF1 (IntAct/BioGRID) [PMID 29128334]; BOLA2 (IntAct/BioGRID) [PMID 29128334]; BOLA2B (IntAct/BioGRID) [PMID 29128334]; C1QBP (BioGRID) [PMID 27499296]; CASP14 (IntAct/BioGRID) [PMID 29128334]; CHCHD3 (IntAct/BioGRID) [PMID 29128334]; CHMP4B (IntAct/BioGRID) [PMID 29128334]; CLEC12B (BioGRID) [PMID 33961781]; COX6C (BioGRID) [PMID 27499296]; CPSF6 (IntAct/BioGRID) [PMID 29128334]; DARS1 (IntAct/BioGRID) [PMID 29128334]; DCD (IntAct/BioGRID) [PMID 29128334]; DKC1 (IntAct/BioGRID) [PMID 29128334]; DPY19L1 (IntAct/BioGRID) [PMID 29128334]; DSG1 (IntAct/BioGRID) [PMID 29128334]; DSP (IntAct/BioGRID) [PMID 29128334]; ECH1 (BioGRID) [PMID 27499296]; EIF4A3 (IntAct/BioGRID) [PMID 29128334].
COQ2 interacts with EPRS1 (IntAct/BioGRID) [PMID 29128334]; ETFA (IntAct/BioGRID) [PMID 29128334]; GFAP (IntAct/BioGRID) [PMID 29128334]; H1-0 (IntAct/BioGRID) [PMID 29128334]; H1-10 (IntAct/BioGRID) [PMID 29128334]; H2AC4 (IntAct/BioGRID) [PMID 29128334]; H2AC8 (IntAct/BioGRID) [PMID 29128334]; H2AZ2 (IntAct/BioGRID) [PMID 29128334]; HOGA1 (BioGRID) [PMID 27499296]; HRNR (IntAct/BioGRID) [PMID 29128334]; HSPE1 (IntAct/BioGRID) [PMID 29128334]; IDH2 (IntAct/BioGRID) [PMID 29128334]; ILF2 (IntAct/BioGRID) [PMID 29128334]; JUP (IntAct/BioGRID) [PMID 29128334]; KPRP (IntAct/BioGRID) [PMID 29128334]; LDHB (IntAct/BioGRID) [PMID 29128334]; LONP1 (IntAct/BioGRID) [PMID 29128334]; MARS1 (IntAct/BioGRID) [PMID 29128334]; MDH2 (IntAct/BioGRID) [PMID 29128334]; MOB2 (IntAct/BioGRID) [PMID 29128334]; MRPL13 (BioGRID) [PMID 27499296]; MRPL22 (BioGRID) [PMID 27499296]; MRPS15 (BioGRID) [PMID 27499296]; MYH11 (IntAct/BioGRID) [PMID 29128334]; NDUFAF2 (BioGRID) [PMID 27499296].
COQ2 interacts with NDUFV1 (BioGRID) [PMID 27499296]; NME6 (BioGRID) [PMID 27499296]; NOP56 (IntAct/BioGRID) [PMID 29128334]; NUDT21 (IntAct/BioGRID) [PMID 29128334]; PCK2 (IntAct/BioGRID) [PMID 29128334]; PDHA1 (IntAct/BioGRID) [PMID 29128334]; PDHB (IntAct/BioGRID) [PMID 29128334]; PIP5K1C (IntAct/BioGRID) [PMID 29128334]; PPM1A (IntAct/BioGRID) [PMID 29128334]; PPM1B (IntAct/BioGRID) [PMID 29128334]; RBMXL2 (IntAct/BioGRID) [PMID 29128334]; RCC1L (BioGRID) [PMID 27499296]; RCC2 (IntAct/BioGRID) [PMID 29128334]; RNPS1 (IntAct/BioGRID) [PMID 29128334]; RPL27 (IntAct/BioGRID) [PMID 29128334]; RSL1D1 (IntAct/BioGRID) [PMID 29128334]; SAFB (IntAct/BioGRID) [PMID 29128334]; SCYL2 (IntAct/BioGRID) [PMID 29128334]; SERPINB12 (IntAct/BioGRID) [PMID 29128334]; SET (IntAct/BioGRID) [PMID 29128334]; SFXN1 (IntAct/BioGRID) [PMID 29128334]; SLC25A3 (IntAct/BioGRID) [PMID 29128334]; SLC25A4 (IntAct/BioGRID) [PMID 29128334]; SLC25A5 (IntAct/BioGRID) [PMID 29128334]; SLC25A6 (IntAct/BioGRID) [PMID 29128334].
COQ2 interacts with SNRPGP15 (IntAct) [PMID 29128334]; SSBP1 (IntAct/BioGRID) [PMID 29128334]; STOML2 (IntAct/BioGRID) [PMID 29128334]; THRAP3 (IntAct/BioGRID) [PMID 29128334]; TKT (IntAct/BioGRID) [PMID 29128334]; TPM3 (IntAct) [PMID 29128334]; TRAP1 (IntAct/BioGRID) [PMID 29128334]; TXN (IntAct/BioGRID) [PMID 29128334]; VDAC2 (IntAct/BioGRID) [PMID 29128334]; YWHAZ (IntAct/BioGRID) [PMID 29128334].